Set: regulation of protein kinase activity (GO:0045859)
Species: Caenorhabditis elegans
Database: WormEnrichr library GO Biological Process GeneRIF Predicted zscore
Set type: genes predicted for the term from their co-expression with genes already linked to it

Genes (200):
syd-2, spc-1, cpna-5, tax-6, unc-79, daf-19, K05F1.6, din-1, let-526, dys-1, Y50D7A.8, rpm-1, cdh-1, jmjd-3.1, plx-2, unc-10, unc-73, sea-2, lst-6, hlh-30, toe-4, ddr-2, ncam-1, gpb-1, frm-7,
unc-33, lad-2, bug-1, cbp-1, rgs-6, ctbp-1, mig-38, pitp-1, magi-1, dgk-1, unc-44, Y39G10AR.11, camt-1, cest-19, mfsd-6, rbc-1, dgk-3, chd-7, unc-14, vps-50, lin-14, mpz-1, tpa-1, egl-2, egl-8,
unc-70, lin-59, plx-1, dmsr-8, F33G12.6, exc-7, afd-1, bam-2, B0198.3, twk-2, nsy-1, C34F6.10, mapk-15, madd-2, K10C3.4, klp-4, sad-1, sipa-1, dyn-1, H10E21.5, daf-5, R04E5.8, unc-26, syg-1, frm-3,
zfp-1, wdfy-3, trp-2, lgc-39, daf-4, unc-51, rbf-1, hlb-1, nrx-1, H11E01.3, unc-53, max-1, fln-2, unc-2, ida-1, hif-1, sma-9, fmil-1, unc-41, ten-1, gpcp-1, scd-1, unc-34, miz-1, hda-4,
zag-1, F28C1.3, unc-80, nlr-1, qui-1, vab-15, F54C8.6, myrf-2, ilcr-1, rig-3, unc-13, jnk-1, plc-1, egl-19, jac-1, ptp-3, lin-17, dep-1, pde-3, ldb-1, ptp-1, toca-1, Y43F8C.3, F32B5.7, ckr-2,
syd-1, grk-1, egl-27, dnbp-1, set-16, aex-3, W03G11.4, unc-18, cfi-1, rpi-2, cnt-2, DH11.5, unc-104, vab-1, pis-1, dop-5, inx-1, mgl-3, C24A8.6, dip-2, gei-8, jph-1, sup-37, rimb-1, zoo-1,
shn-1, tub-2, pqn-41, dpy-21, dlg-1, Y64G10A.7, mig-39, M02E1.1, nhr-1, kpc-1, zfh-2, abts-3, apa-2, F10E7.9, osm-1, T04C9.1, unc-9, ZK287.1, T28D6.4, daf-1, Y54G2A.26, klc-2, gfrl-1, F28E10.1, nhl-2,
gbb-1, slo-1, egl-30, cls-3, W06H8.6, mnk-1, lrch-1, gpa-7, unc-16, olrn-1, tol-1, cla-1, pac-1, gogo-1, F26F12.3, daf-3, unc-103, trk-1, F07C6.4, che-3, egl-10, jip-1, nhr-88, K09F5.6, akap-1
